Gene list: G33609NS
Species: Homo sapiens
Database: Enrichr library GlyGen Glycosylated Proteins 2022
Set type: proteins carrying a glycan
Resource: https://www.glygen.org/

Genes (49):
ACE2 AEBP1 APOB APOD C3 CD14 CGA COL12A1 COL6A1 COL6A2 CTSC CTSD DCN FBN1 FBN2 FBN3 FLT1 FN1 GAA GNS GOLM1 GPNMB HSPG2 IFNG ITGAM
ITGAV KMT2A LAMP1 LAMP2 LTF MPO MXRA5 OSMR PIGR POSTN PPT1 PSAP PTX3 RHO SCEL SERPINH1 SUCO SUSD2 TFRC THBS1 THBS2 TM9SF3 TNFRSF11B VTN
